Organism: Homo sapiens
Source: Enrichr library Rare Diseases GeneRIF ARCHS4 Predictions
Set type: genes associated with a disease
Resource: https://www.ncbi.nlm.nih.gov/gene/about-generif

Genes (200):
ABCC1, ABL1, ACIN1, ACTN1, ACTN4, ACTR2, ADAM9, AKT1S1, ANKRD52, ANO6, ANXA5, AP3D1, APH1A, ARCN1, ATP13A3, ATXN2L, B4GALT5, BCL9L, BLTP2, CALR, CANX, CAPN2, CAPNS1, CARM1, CCAR2,
CCDC71, CDC42BPB, CENPB, CHMP4B, CHPF2, CKAP4, CLIC4, CLUH, CMTR1, CNOT1, CNOT12, CRTAP, CTNNA1, CYFIP1, DHX37, DHX38, DLST, EIF3B, EIF4G1, EIF4H, ERF, ETF1, EXT1, FAM120A, FKBP10,
FLII, FLNA, FOSL2, FUBP3, GALNT2, GANAB, GATAD2A, GCN1, GNG12, GPR107, GTF3C1, HCFC1, HDGF, HDLBP, HMGXB3, HNRNPL, HNRNPUL1, HUWE1, HYOU1, ICMT, IER3, IGF2R, ILF3, INCENP, INPPL1,
INTS1, IPO7, IRAK1, ISY1-RAB43, ITGB1, ITGB5, ITPR3, KDM5C, KHSRP, KIFC1, KIRREL1, KPNB1, LAMC1, LAMP1, LASP1, LMNA, LMNB1, LMNB2, LRRC59, MAFG, MAPKAP1, MAPKAPK2, MICALL1, MLEC, MMP14,
MOGS, MYBBP1A, MYH9, MYO1C, MYO1E, MYOF, NACC1, NCAPD2, NCOR2, NDST1, NECTIN2, NFE2L1, NFKB2, NIBAN2, NOMO1, NOP9, NOTCH2, OSMR, P4HB, PALM2AKAP2, PATL1, PCNX3, PDIA3, PDIA4, PES1,
PFKFB3, PHRF1, PI4K2B, PIEZO1, PIP5K1A, PKM, PLCB3, PLXNB2, PPIF, PRKCSH, PRPF8, PRRC2A, PSMD3, PTBP1, PTPN1, PTPN11, PVR, RAB35, RAD23B, RRBP1, SBNO2, SCAF1, SDF4, SEC16A, SEC61A1,
SENP3, SEPTIN9, SERPINH1, SHC1, SLC1A5, SLC39A7, SLC4A2, SLC7A1, SMG5, SND1, SNX33, SNX9, SPSB1, SUPT6H, SURF4, SZRD1, TAF15, TAOK2, TFE3, TICAM1, TIMP2, TLN1, TM9SF3, TMEM185B, TMEM63B,
TNIP1, TPD52L2, TPM4, TRAF7, TRAM2, TRAPPC10, TRIM25, TRIM28, TRIO, TRIP10, TRIP12, TRRAP, U2AF2, UBE2Z, UBE3C, UBP1, UPF1, VARS1, VCP, WDR1, YKT6, ZC3H12A, ZC3H7B, ZDHHC5, ZFP91

Gene set: Osteosarcoma
